Organism: Homo sapiens
Source: Harmonizome dataset GO Biological Process Annotations 2025
Set type: biological process
Association: gene-biological process associations from curated gene annotations
Measurement: association by literature curation

Genes (8):
ATRAID, EIF2AK2, GREM1, MN1, NELL1, PLXNB1, SFRP1, TNN

Gene set: negative regulation of osteoblast proliferation
Any process that stops, prevents or reduces the rate or extent of osteoblast proliferation. (Gene Ontology, GO_0033689)
Link: http://amigo.geneontology.org/amigo/term/GO:0033689
